Organism: Drosophila melanogaster
Source: FlyEnrichr library GO Biological Process 2018
Set type: genes annotated to a Gene Ontology biological process

Genes (16):
- Fem-1 (Fem-1)
- car (carnation)
- bchs (blue cheese)
- Atg8a (Autophagy-related 8a)
- Nedd8 (Nedd8 ubiquitin like modifier)
- hh (hedgehog)
- CG30496 (uncharacterized protein)
- Hrs (Hepatocyte growth factor regulated tyrosine kinase substrate)
- rb (ruby)
- fu (fused)
- rpr (reaper)
- CG6966 (uncharacterized protein)
- CkIIalpha (casein kinase IIalpha)
- Diap1 (Death-associated inhibitor of apoptosis 1)
- Rabex-5 (Rabaptin-5-associated exchange factor for Rab5)
- CG12084 (uncharacterized protein)

Set: regulation of protein ubiquitination (GO:0031396)
